Organism: Homo sapiens
Source: Harmonizome dataset DisGeNET Gene-Disease Associations
Set type: disease
Association: gene-disease associations curated from genetic association studies
Measurement: genetic association by data aggregation from genome-wide association and other genetic association studies

Genes (15):
- ABCB6 (ATP binding cassette subfamily B member 6 (LAN blood group))
- ABCG5 (ATP binding cassette subfamily G member 5)
- ABCG8 (ATP binding cassette subfamily G member 8)
- EPB41 (erythrocyte membrane protein band 4.1)
- ERF (ETS2 repressor factor)
- GP1BA (glycoprotein Ib platelet subunit alpha)
- GYPC (glycophorin C (Gerbich blood group))
- PIEZO1 (piezo type mechanosensitive ion channel component 1 (Er blood group))
- RHAG (Rh associated glycoprotein)
- RPS19 (ribosomal protein S19)
- SLC2A1 (solute carrier family 2 member 1)
- SLC4A1 (solute carrier family 4 member 1 (Diego blood group))
- SPTA1 (spectrin alpha, erythrocytic 1)
- SPTB (spectrin beta, erythrocytic)
- STOM (stomatin)

Gene list: Stomatocytic Anemia
Link: https://www.disgenet.org/browser/0/1/0/C0272048
